Gene set: BL4934 (TRIM47)
Species: Homo sapiens
Database: Harmonizome dataset NURSA Protein Complexes
Set type: protein complex
Association: protein-protein complex associations by identification of protein in complex recovered using IP-MS
Measurement: protein complex by immuno-precipitation followed by mass spectrometry

Genes (103):
ASH2L, RARS1, RPL3, TRIM47, CEP131, KMT2A, HSPA1A, CBR1, RBM39, DDX27, HSPA8, SYNCRIP, RPLP0, H1-10, THRAP3, NDRG1, EXOSC3, EXOSC2, WDR5, RPS6, RIOX1, RPL14, MKI67, DDX5, LMNA,
RPS3A, TUBB, SRPK1, PYCR1, UBC, PRPF19, H1-2, MEN1, SLTM, RUVBL2, HNRNPUL2, HCFC1, ACTB, RPS4X, CCAR2, RBBP4, NUMA1, GNL3, ATG16L1, MAD1L1, SERPINB3, BCLAF1, TARDBP, TUBB4B, RPL7,
TUBA1C, RPL7A, HP1BP3, PARP1, PTBP3, GTF3C5, EEF1A1, GSTM3, RFC4, HSP90AB1, NOP2, GTF3C2, GAPDH, ACTL6A, RPL8, FLNA, PCBP2, HSPA9, RPS3, RPS2, PCBP1, RFC5, PBRM1, H2BC13, RBBP5,
GTF2I, SMARCA5, QKI, TOP2B, FHL3, EXOSC9, NUCLEOLIN, POLDIP3, HSPB1, RFC1, PRMT1, PABPC4, ZSWIM9, PCMT1, HSPA5, DDX21, HNRNPU, MATR3, MTREX, NAT10, EXOSC10, MYH9, UBQLN1, RPL13, ATG5,
DSP, RPS8, TOP2A
